Organism: Homo sapiens
Source: Human Reference Atlas ASCT+B tables
Organ: pancreas

Gene markers (6):
- Chymotrypsin like elastase 3A
- Chymotrypsinogen B1
- Keratin 18
- Keratin 8
- Pancreatic alpha-amylase
- Serine protease 1

Cell type: Acinar cell, pancreas
Located in: Pancreatic acinus
